Organism: Arabidopsis thaliana
Source: Gene Ontology annotations
Aspect: biological process
Evidence codes: IGI genetic interaction

Genes annotated directly (1):
- TSO1 (Tesmin/TSO1-like CXC domain-containing protein): acts upstream of or within, IGI with SOL1, TCX2 PMID:30665887

GO term: epidermal cell division
Any process resulting in the physical partitioning and separation of an epidermal cell, any of the cells making up the epidermis, into daughter cells.
Identifier: GO:0010481
Parent terms: is a cell division
